DG(18:1n7/0:0/20:5n3)
Homo sapiens, Harmonizome dataset HMDB Metabolites of Enzymes

Link: http://www.hmdb.ca/metabolites/HMDB56194
Set type: metabolite
Association: protein-metabolite associations by manual literature curation
Measurement: association by literature curation

Genes (108):
- VAV3 (vav guanine nucleotide exchange factor 3)
- ARAF (A-Raf proto-oncogene, serine/threonine kinase)
- PRKCI (protein kinase C iota)
- PLCD4 (phospholipase C delta 4)
- PRKCZ (protein kinase C zeta)
- DAGLB (diacylglycerol lipase beta)
- CEL (carboxyl ester lipase)
- GMIP (GEM interacting protein)
- SGMS2 (sphingomyelin synthase 2)
- PLCD3 (phospholipase C delta 3)
- ARHGEF2 (Rho/Rac guanine nucleotide exchange factor 2)
- TRPC6 (transient receptor potential cation channel subfamily C member 6)
- DGKK (diacylglycerol kinase kappa)
- DGKE (diacylglycerol kinase epsilon)
- PNPLA4 (patatin like domain 4, phospholipase and triacylglycerol lipase)
- PLCG1 (phospholipase C gamma 1)
- PNLIPRP3 (pancreatic lipase related protein 3)
- MOGAT1 (monoacylglycerol O-acyltransferase 1)
- CDIPT (CDP-diacylglycerol--inositol 3-phosphatidyltransferase)
- DGAT2L6 (diacylglycerol O-acyltransferase 2 like 6)
- LIPE (lipase E, hormone sensitive type)
- ARHGAP45 (Rho GTPase activating protein 45)
- PLCG2 (phospholipase C gamma 2)
- RASGRP4 (RAS guanyl releasing protein 4)
- PGS1 (phosphatidylglycerophosphate synthase 1)
- ARHGAP29 (Rho GTPase activating protein 29)
- ROCK2 (Rho associated coiled-coil containing protein kinase 2)
- UNC13A (unc-13 homolog A)
- UNC13B (unc-13 homolog B)
- ROCK1 (Rho associated coiled-coil containing protein kinase 1)
- PITPNM1 (phosphatidylinositol transfer protein membrane associated 1)
- PLCD1 (phospholipase C delta 1)
- PNLIPRP2 (pancreatic lipase related protein 2 (gene/pseudogene))
- LIPG (lipase G, endothelial type)
- PRKD2 (protein kinase D2)
- CHPT1 (choline phosphotransferase 1)
- PNLIPRP1 (pancreatic lipase related protein 1)
- TRPC7 (transient receptor potential cation channel subfamily C member 7)
- DGAT1 (diacylglycerol O-acyltransferase 1)
- CDS2 (CDP-diacylglycerol synthase 2)
- PLEKHM3 (pleckstrin homology domain containing M3)
- GAL3ST1 (galactose-3-O-sulfotransferase 1)
- PLCB3 (phospholipase C beta 3)
- DGKQ (diacylglycerol kinase theta)
- SGMS1 (sphingomyelin synthase 1)
- CDC42BPA (CDC42 binding protein kinase alpha)
- CDS1 (CDP-diacylglycerol synthase 1)
- AWAT1 (acyl-CoA wax alcohol acyltransferase 1)
- DGAT2 (diacylglycerol O-acyltransferase 2)
- PLCE1 (phospholipase C epsilon 1)
- PLPP3 (phospholipid phosphatase 3)
- TRPC3 (transient receptor potential cation channel subfamily C member 3)
- PLCB4 (phospholipase C beta 4)
- RASSF1 (Ras association domain family member 1)
- SLC27A1 (solute carrier family 27 member 1)
- DEF8 (differentially expressed in FDCP 8 homolog)
- RAPGEF2 (Rap guanine nucleotide exchange factor 2)
- PLCZ1 (phospholipase C zeta 1)
- PCYT1A (phosphate cytidylyltransferase 1A, choline)
- MOGAT3 (monoacylglycerol O-acyltransferase 3)
- PRKCH (protein kinase C eta)
- TNS2 (tensin 2)
- DGKB (diacylglycerol kinase beta)
- PRKCG (protein kinase C gamma)
- KSR2 (kinase suppressor of ras 2)
- PLPP2 (phospholipid phosphatase 2)
- BRAF (B-Raf proto-oncogene, serine/threonine kinase)
- VAV2 (vav guanine nucleotide exchange factor 2)
- PNLIP (pancreatic lipase)
- PLEKHM1 (pleckstrin homology and RUN domain containing M1)
- PRKCB (protein kinase C beta)
- CDC42BPG (CDC42 binding protein kinase gamma)
- DGKA (diacylglycerol kinase alpha)
- LIPC (lipase C, hepatic type)
- PNPLA3 (patatin like domain 3, 1-acylglycerol-3-phosphate O-acyltransferase)
- ARHGEF28 (Rho guanine nucleotide exchange factor 28)
- RASGRP1 (RAS guanyl releasing protein 1)
- CDC42BPB (CDC42 binding protein kinase beta)
- RAF1 (Raf-1 proto-oncogene, serine/threonine kinase)
- PRKCA (protein kinase C alpha)
- CIT (citron rho-interacting serine/threonine kinase)
- PRKCD (protein kinase C delta)
- PLCB1 (phospholipase C beta 1)
- KSR1 (kinase suppressor of ras 1)
- UNC13C (unc-13 homolog C)
- PLCH1 (phospholipase C eta 1)
- DGKG (diacylglycerol kinase gamma)
- LPL (lipoprotein lipase)
- PLCB2 (phospholipase C beta 2)
- DGKI (diacylglycerol kinase iota)
- PRKCQ (protein kinase C theta)
- AKAP13 (A-kinase anchoring protein 13)
- DAGLA (diacylglycerol lipase alpha)
- AWAT2 (acyl-CoA wax alcohol acyltransferase 2)
- LIPF (lipase F, gastric type)
- PRKD1 (protein kinase D1)
- STAC3 (SH3 and cysteine rich domain 3)
- RASGRP2 (RAS guanyl releasing protein 2)
- DGKD (diacylglycerol kinase delta)
- PNPLA2 (patatin like domain 2, triacylglycerol lipase)
- MYO9B (myosin IXB)
- DGKH (diacylglycerol kinase eta)
- PRKD3 (protein kinase D3)
- AGK (acylglycerol kinase)
- MOGAT2 (monoacylglycerol O-acyltransferase 2)
- PLCH2 (phospholipase C eta 2)
- PLPP1 (phospholipid phosphatase 1)
- PRKCE (protein kinase C epsilon)
